Organism: Caenorhabditis elegans
Source: Gene Ontology annotations
Aspect: biological process
Evidence codes: IEA electronic annotation

Genes annotated directly (2):
- pks-1 (Fatty acid synthase): involved in, IEA
- fasn-1 (Fatty acid synthase): involved in, IEA

Further genes annotated to more specific terms (196):
acox-3, faah-2, Y25C1A.13, cpt-2, dhs-28, acbp-7, gpd-2, acer-1, maoc-1, C37E2.3, fat-7, F58A6.1, nhr-10, F21C10.10, Y55D5A.3, dhs-25, acdh-7, acs-16, elo-3, pccb-1, elo-8, C37E2.10, acdh-12, acox-1.1, hacd-1,
C24A3.4, Y87G2A.2, Y71F9B.9, pfk-1.1, acdh-6, C37E2.2, pmp-2, faah-1, pdhb-1, fat-5, R10E4.9, acs-4, C05D11.5, C32E8.9, daf-22, acox-1.5, etfa-1, lipl-4, hxk-2, stdh-2, ndab-2, D2021.4, acs-21, acox-1.2, fat-2,
faah-3, elo-5, fah-1, let-767, acox-1.3, maa-1, acdh-3, T05E7.1, aldo-2, djr-1.2, hxk-3, pfk-1.2, fat-4, cTel55X.1, ech-7, acdh-5, ech-1.1, acs-22, hadb-1, C37H5.13, acly-2, K05B2.4, acbp-3, gpi-1, cpt-3,
icl-1, agxt-1, gpd-3, ard-1, pdha-1, elo-4, stdh-4, mlcd-1, ech-9, acs-15, mecr-1, aldo-1, ech-8, dagl-2, phyh-1, T28F3.5, pges-2, sbp-1, pmp-5, pod-2, cpt-6, W03F9.4, acs-17, acs-20, faah-4,
stdh-3, art-1, ipla-6, tpi-1, acs-13, acs-3, ZK550.6, C17C3.1, F32D8.12, elo-7, acs-18, acs-5, acdh-1, lias-1, cyp-33E2, abhd-3.1, F42G2.7, hxk-1, acbp-6, fat-1, pgk-1, acox-1.4, cpt-5, abhd-3.2, fat-3,
gpd-1, nhr-68, acdh-8, mecr-2, dlat-2, hacl-1, elo-9, T26C12.1, F10G8.9, elo-1, lpin-1, acs-1, cpt-4, ZK1320.9, ech-5, djr-1.1, pmp-3, F54D5.7, ech-1.2, ldh-1, C31H5.6, etfb-1, sur-7, acdh-10, fat-6,
faah-6, asah-1, tmem-189, pyk-2, asah-2, enol-1, cpt-1, F25E2.3, ech-4, stdh-1, C50D2.7, acbp-1, B0272.4, acds-10, mmcm-1, W03D8.8, acox-1.6, ndab-1, hpo-8, acaa-2, C17C3.3, elo-6, pmp-1, elo-2, acdh-13,
acly-1, T09B4.8, dlat-1, M106.3, faah-5, pyk-1, paqr-1, ipgm-1, decr-1.2, decr-1.3, decr-1.1, ZK892.4, pmp-4, F54C8.1, B0272.3, acs-11, acs-2, bckd-1A, gpd-4, ech-6, acbp-4

GO term: monocarboxylic acid metabolic process
The chemical reactions and pathways involving monocarboxylic acids, any organic acid containing one carboxyl (COOH) group or anion (COO-).
Identifier: GO:0032787
Synonyms: monocarboxylate metabolic process; monocarboxylic acid metabolism
Parent terms: is a carboxylic acid metabolic process
Child terms with annotated genes: acetate metabolic process (2); lactate metabolic process (4); pyruvate metabolic process (24); fatty acid metabolic process (162); bile acid metabolic process (2); glycolate metabolic process (2); glyoxylate metabolic process (4); monocarboxylic acid catabolic process (77); monocarboxylic acid biosynthetic process (45)
